# Bulbous nose

Organism: Homo sapiens
Source: Human Phenotype Ontology gene annotations

Increased volume and globular shape of the anteroinferior aspect of the nose.

Genes with this phenotype in their diseases (226):
- YY1 (YY1 transcription factor): Gabriele-de Vries syndrome (ORPHA:506358, very frequent)
- MED12: blepharophimosis - intellectual disability syndrome, MKB type (OMIM:300895, 5/5); Blepharophimosis-intellectual disability syndrome, MKB type (ORPHA:293707, frequent)
- SPOUT1: neurodevelopmental disorder with poor growth, seizures, and brain abnormalities (OMIM:621154, 2/2)
- RERE: neurodevelopmental disorder with or without anomalies of the brain, eye, or heart (OMIM:616975, 1/10)
- JMJD1C: 22q11.2 deletion syndrome (ORPHA:567, very frequent)
- BRAF: cardiofaciocutaneous syndrome 1 (OMIM:115150, 1/1)
- JAG1: Alagille syndrome due to a JAG1 point mutation (OMIM:118450, 1/1)
- KIF15: 21q22.11q22.12 microdeletion syndrome (ORPHA:261323, frequent); braddock-carey syndrome 2 (OMIM:619981, 1/1)
- SMARCAL1: Schimke immuno-osseous dysplasia (OMIM:242900, 2/2)
- DYRK1A: DYRK1A-related intellectual disability syndrome (OMIM:614104, 2/3)
- KANSL1: Koolen-de Vries syndrome (OMIM:610443, 20/21)
- ASXL3: Bainbridge-Ropers syndrome (ORPHA:352577, occasional)
- COL1A2: Cardiac-valvular Ehlers-Danlos syndrome (ORPHA:230851, occasional)
- PGAP3: Hyperphosphatasia-intellectual disability syndrome (ORPHA:247262, occasional)
- C2CD3: Orofaciodigital syndrome type 14 (ORPHA:434179, frequent)
- FBXO11: intellectual developmental disorder with dysmorphic facies and behavioral abnormalities (OMIM:618089, 1/20)
- RBSN: congenital myelofibrosis with anemia, neutropenia, developmental delay, and ocular abnormalities (OMIM:620939, 1/3)
- NANS: spondyloepimetaphyseal dysplasia, Genevieve type (OMIM:610442)
- MARK2: autosomal dominant intellectual developmental disorder 76 (OMIM:621285, 1/13)
- MRAS: Noonan syndrome 11 (OMIM:618499, 1/1)
- ALDH6A1: methylmalonate semialdehyde dehydrogenase deficiency (OMIM:614105)
- ZMYM2: neurodevelopmental-craniofacial syndrome with variable renal and cardiac abnormalities (OMIM:619522, 1/19)
- USP9X: intellectual developmental disorder, X-linked 99, syndromic, female-restricted (OMIM:300968)
- PGAP2: Hyperphosphatasia-intellectual disability syndrome (ORPHA:247262, occasional)
- KAT6B: blepharophimosis - intellectual disability syndrome, SBBYS type (OMIM:603736); Blepharophimosis-intellectual disability syndrome, SBBYS type (ORPHA:3047, very frequent)
- SPRTN: progeroid features-hepatocellular carcinoma predisposition syndrome (OMIM:616200)
- ACTL6B: intellectual developmental disorder with severe speech and ambulation defects (OMIM:618470, 10/10)
- SNIP1: psychomotor retardation, epilepsy, and craniofacial dysmorphism (OMIM:614501, 2/2)
- NAV3: neurodevelopmental disorder with poor or absent speech, dysmorphic facies, and behavioral abnormalities (OMIM:621182, 1/1)
- TAF1: X-linked intellectual disability-global development delay-facial dysmorphism-sacral caudal remnant syndrome (ORPHA:480907, occasional); intellectual developmental disorder, X-linked, syndromic 33 (OMIM:300966)
- TRIO: intellectual developmental disorder, autosomal dominant 44, with microcephaly (OMIM:617061, 1/14)
- DYNC1I2: neurodevelopmental disorder with microcephaly and structural brain anomalies (OMIM:618492, 3/3)
- TBCB: neurodevelopmental disorder with behavioral abnormalities and childhood-onset spastic paraplegia (OMIM:621382, 2/8)
- GJA8: chromosome 1q21.1 deletion syndrome (OMIM:612474)
- CLP1: pontocerebellar hypoplasia type 10 (OMIM:615803, 1/2)
- POR: Congenital adrenal hyperplasia due to cytochrome P450 oxidoreductase deficiency (ORPHA:95699, occasional)
- GP1BB: 22q11.2 deletion syndrome (ORPHA:567, very frequent)
- KDM5B: intellectual developmental disorder, autosomal recessive 65 (OMIM:618109)
- ATP6V1A: autosomal recessive cutis laxa type 2D (OMIM:617403, 1/1)
- POU4F1: Non-progressive cerebellar ataxia with intellectual disability (ORPHA:314647, frequent)
- UBAP2L: neurodevelopmental disorder with impaired language, behavioral abnormalities, and dysmorphic facies (OMIM:620494, 2/2)
- ECEL1: distal arthrogryposis type 5D (OMIM:615065)
- TBCK: hypotonia, infantile, with psychomotor retardation and characteristic facies 3 (OMIM:616900, 3/15); TBCK-related encephalopathy-severe hypotonia-craniofacial dysmorphism syndrome (ORPHA:488632, occasional)
- RBMX (RNA binding motif protein X-linked): intellectual developmental disorder, X-linked, syndromic, Shashi type (OMIM:300238, 7/7); X-linked intellectual disability, Shashi type (ORPHA:85286, very frequent)
- CEP55: multinucleated neurons-anhydramnios-renal dysplasia-cerebellar hypoplasia-hydranencephaly syndrome (OMIM:236500)
- ATP6V1B2: Zimmermann-Laband syndrome (ORPHA:3473, frequent); DOORS syndrome (ORPHA:79500, frequent)
- MTX2: mandibuloacral dysplasia progeroid syndrome (OMIM:619127, 2/7)
- ARVCF: 22q11.2 deletion syndrome (ORPHA:567, very frequent)
- GJA5: chromosome 1q21.1 deletion syndrome (OMIM:612474)
- RUSC2: intellectual developmental disorder, autosomal recessive 61 (OMIM:617773, 2/3)
- SC5D: Lathosterolosis (ORPHA:46059, frequent)
- PIGV: Hyperphosphatasia-intellectual disability syndrome (ORPHA:247262, occasional)
- ECE1: Hirschsprung disease, cardiac defects, and autonomic dysfunction (OMIM:613870, 1/1)
- ZNF292: intellectual developmental disorder, autosomal dominant 64 (OMIM:619188, 4/30)
- CDK13: congenital heart defects, dysmorphic facial features, and intellectual developmental disorder (OMIM:617360, 1/7)
- SEPHS1 (selenophosphate synthetase 1): Ververi-Brady syndrome 2 (OMIM:621325, 1/5)
- INTS1: neurodevelopmental disorder with cataracts, poor growth, and dysmorphic facies (OMIM:618571, 3/5)
- MBD5: intellectual developmental disorder, autosomal dominant 1 (OMIM:156200)
- EXT2: seizures-scoliosis-macrocephaly syndrome (OMIM:616682); Seizures-scoliosis-macrocephaly syndrome (ORPHA:466926, frequent)
- EBP: MEND syndrome (OMIM:300960, 1/1)
- RREB1: 22q11.2 deletion syndrome (ORPHA:567, very frequent)
- MAP3K7: cardiospondylocarpofacial syndrome (OMIM:157800, 1/1)
- MAP2K1: cardiofaciocutaneous syndrome 1 (OMIM:115150, 1/1)
- RNU4-2: neurodevelopmental disorder with hypotonia, brain anomalies, distinctive facies, and absent language (OMIM:620851, 2/50)
- RAP1GDS1: Alfadhel syndrome (OMIM:620655, 3/3)
- TUBGCP2: pachygyria, microcephaly, developmental delay, and dysmorphic facies, with or without seizures (OMIM:618737, 2/5)
- KCNH1: Zimmermann-Laband syndrome (ORPHA:3473, frequent)
- SMARCD1: Coffin-Siris syndrome 11 (OMIM:618779, 1/5)
- EXT1: Trichorhinophalangeal syndrome type 2 (ORPHA:502, very frequent)
- AP4S1: hereditary spastic paraplegia 52 (OMIM:614067); Severe intellectual disability and progressive spastic paraplegia (ORPHA:280763, frequent)
- CDK19: developmental and epileptic encephalopathy, 87 (OMIM:618916, 3/3)
- BBS2: Bardet-Biedl syndrome 2 (OMIM:615981, 1/4)
- HIRA: 22q11.2 deletion syndrome (ORPHA:567, very frequent)
- CLPB: 3-methylglutaconic aciduria, type VIIB (OMIM:616271, 1/5)
- SEC24C: 22q11.2 deletion syndrome (ORPHA:567, very frequent)
- FBN1: Acromicric dysplasia (ORPHA:969, frequent); Acromicric dysplasia (OMIM:102370)
- BORCS8: neurodegeneration, infantile-onset, with optic atrophy and brain abnormalities (OMIM:620987, 2/5)
- COL11A2: otospondylomegaepiphyseal dysplasia, autosomal recessive (OMIM:215150)
- COL18A1: Knobloch syndrome 1 (OMIM:267750, 1/1)
- KMT2A: Wiedemann-Steiner syndrome (OMIM:605130, 1/1)
- HK1: neurodevelopmental disorder with visual defects and brain anomalies (OMIM:618547, 1/7)
- TONSL: spondyloepimetaphyseal dysplasia, sponastrime type (OMIM:271510)
- PACS1: Schuurs-Hoeijmakers syndrome (OMIM:615009); Schuurs-Hoeijmakers syndrome (ORPHA:329224, frequent)
- MAN1B1: Rafiq syndrome (OMIM:614202, 7/12)
- TRRAP (transformation/transcription domain associated protein): developmental delay with or without dysmorphic facies and autism (OMIM:618454)
- MIPEP: lethal left ventricular non-compaction-seizures-hypotonia-cataract-developmental delay syndrome (OMIM:617228, 1/4)
- GON4L: Li-Takada-Miyake syndrome (OMIM:621212, 1/3)
- KRAS: cardiofaciocutaneous syndrome 1 (OMIM:115150, 1/1)
- EXTL3: Skeletal dysplasia-T-cell immunodeficiency-developmental delay syndrome (ORPHA:508533, occasional)
- FBXO22: Tayoun-Maawali syndrome (OMIM:621184, 3/13)
- CSF1R: brain abnormalities, neurodegeneration, and dysosteosclerosis (OMIM:618476, 1/4)
- MED12L: Nizon-Isidor syndrome (OMIM:618872, 2/7)
- SMARCA2: intellectual disability-sparse hair-brachydactyly syndrome (OMIM:601358, 1/3)
- KMT2B: dystonia 28, childhood-onset (OMIM:617284); Dystonia 28 (ORPHA:589618, occasional); intellectual developmental disorder, autosomal dominant 68 (OMIM:619934, 1/9)
- PIGW: Hyperphosphatasia-intellectual disability syndrome (ORPHA:247262, occasional)
- SPTBN1: developmental delay, impaired speech, and behavioral abnormalities (OMIM:619475, 2/29)
- ESAM: neurodevelopmental disorder with intracranial hemorrhage, seizures, and spasticity (OMIM:620371, 5/5)
- ALDH1A2: diaphragmatic hernia 4, with cardiovascular defects (OMIM:620025, 1/3)
- SCAF4: Fliedner-Zweier syndrome (OMIM:620511, 1/1)
- CDC42: Takenouchi-Kosaki syndrome (OMIM:616737); Takenouchi-Kosaki syndrome (ORPHA:487796, occasional)
- CUL7: 3M syndrome (ORPHA:2616, very frequent)
- KDM4B: intellectual developmental disorder, autosomal dominant 65 (OMIM:619320, 1/9)
- ACTB: ACTB-associated syndromic thrombocytopenia (OMIM:620475, 1/6)
- PQBP1: X-linked intellectual disability, Porteous type (ORPHA:93945, frequent); Hamel cerebro-palato-cardiac syndrome (ORPHA:93946, very frequent); Renpenning syndrome (OMIM:309500, 5/34)
- DGCR6 (DiGeorge syndrome critical region gene 6): velocardiofacial syndrome (OMIM:192430)
- CCNQ: Syndactyly-telecanthus-anogenital and renal malformations syndrome (ORPHA:140952, frequent)
- MDGA2: developmental and epileptic encephalopathy 122 (OMIM:621608, 2/8)
- AFF3: KINSSHIP syndrome (OMIM:619297, 15/33)
- COMT: 22q11.2 deletion syndrome (ORPHA:567, very frequent)
- CUX1: global developmental delay with or without impaired intellectual development (OMIM:618330, 2/9)
- GTF3C3: neurodevelopmental disorder with dysmorphic facies, brain anomalies, and seizures (OMIM:621201, 2/12)
- PYCR1: autosomal recessive cutis laxa type 2B (OMIM:612940, 1/2)
- UNC80: hypotonia, infantile, with psychomotor retardation and characteristic facies 2 (OMIM:616801)
- JKAMP: neurodevelopmental disorder with seizures and impaired intellectual and language development (OMIM:621533, 4/4)
- KMT2D: choanal atresia-athelia-hypothyroidism-delayed puberty-short stature syndrome (OMIM:620186, 1/9)
- SATB2 (SATB homeobox 2): chromosome 2q32-q33 deletion syndrome (OMIM:612313)
- SLC35C1 (solute carrier family 35 member C1): leukocyte adhesion deficiency type II (OMIM:266265, 2/2)
- WDR62: microcephaly 2, primary, autosomal recessive, with or without cortical malformations (OMIM:604317, 1/9)
- SMC5: Atelis syndrome 2 (OMIM:620185, 1/4)
- TBC1D23: pontocerebellar hypoplasia, type 11 (OMIM:617695, 5/7)
- SNX14: autosomal recessive spinocerebellar ataxia 20 (OMIM:616354, 7/7)
- AGO1: neurodevelopmental disorder with language delay and behavioral abnormalities, with or without seizures (OMIM:620292, 1/1)
- MESD: osteogenesis imperfecta, type 20 (OMIM:618644, 1/5)
- SMC3: Cornelia de Lange syndrome 3 (OMIM:610759, 12/14)
- CLIC2: X-linked intellectual disability-cardiomegaly-congestive heart failure syndrome (ORPHA:324410, occasional)
- SRRM2: intellectual developmental disorder, autosomal dominant 72 (OMIM:620439, 9/22)
- SETD5 (SET domain containing 5): intellectual disability-facial dysmorphism syndrome due to SETD5 haploinsufficiency (OMIM:615761, 2/2)
- BICRA: Coffin-Siris syndrome 12 (OMIM:619325, 5/12)
- PIGY: Hyperphosphatasia-intellectual disability syndrome (ORPHA:247262, occasional)
- ABCA5: gingival fibromatosis-hypertrichosis syndrome (OMIM:135400, occasional)
- MPDZ: hydrocephalus, nonsyndromic, autosomal recessive 2 (OMIM:615219)
- RNU4ATAC: Microcephalic osteodysplastic primordial dwarfism types I and III (ORPHA:2636, very frequent)
- TRAF7: cardiac, facial, and digital anomalies with developmental delay (OMIM:618164, 17/42)
- AP4B1: hereditary spastic paraplegia 47 (OMIM:614066); Severe intellectual disability and progressive spastic paraplegia (ORPHA:280763, frequent)
- SOX5 (SRY-box transcription factor 5): Lamb-Shaffer syndrome (OMIM:616803)
- SMPD4: neurodevelopmental disorder with microcephaly, arthrogryposis, and structural brain anomalies (OMIM:618622, 2/21)
- MYT1L: MYT1L-related developmental delay-intellectual disability-obesity syndrome (ORPHA:647799, frequent)
- AP4E1: hereditary spastic paraplegia 51 (OMIM:613744); Severe intellectual disability and progressive spastic paraplegia (ORPHA:280763, frequent)
- EDEM3: congenital disorder of glycosylation, type 2v (OMIM:619493, 6/12)
- CDH11 (cadherin 11): Elsahy-Waters syndrome (OMIM:211380, 2/2)
- MED16: Guillouet-Gordon syndrome (OMIM:621220, 6/21)
- PGM2L1: neurodevelopmental disorder with hypotonia, dysmorphic facies, and skin abnormalities (OMIM:620191, 1/4)
- FBXL3: intellectual disability, short stature, facial anomalies, and joint dislocations (OMIM:606220, 8/8)
- H4C5: Tessadori-Van Haaften neurodevelopmental syndrome 3 (OMIM:619950, 1/17)
- TRPM3: neurodevelopmental disorder with hypotonia, dysmorphic facies, and skeletal anomalies, with or without seizures (OMIM:620224, 2/7)
- PIGL (phosphatidylinositol glycan anchor biosynthesis class L): Hyperphosphatasia-intellectual disability syndrome (ORPHA:247262, occasional)
- SLC25A46: neuropathy, hereditary motor and sensory, type 6B (OMIM:616505)
- KCNN3: Zimmermann-Laband syndrome (ORPHA:3473, frequent)
- TOMM7: Garg-Mishra progeroid syndrome (OMIM:620601, 1/1)
- SIM1: 6q16 microdeletion syndrome (ORPHA:171829, occasional)
- LMX1B: 9q33.3q34.11 microdeletion syndrome (ORPHA:495818, very frequent)
- UFD1: 22q11.2 deletion syndrome (ORPHA:567, very frequent)
- KIFBP: Goldberg-Shprintzen syndrome (OMIM:609460)
- NKX6-2 (NK6 homeobox 2): spastic ataxia 8, autosomal recessive, with hypomyelinating leukodystrophy (OMIM:617560, 1/7)
- KCNJ2: Andersen-Tawil syndrome (OMIM:170390); Andersen-Tawil syndrome (ORPHA:37553, occasional)
- SLX4: Fanconi anemia complementation group P (OMIM:613951, 1/4)
- DGCR8: velocardiofacial syndrome (OMIM:192430)
- ATN1: congenital hypotonia, epilepsy, developmental delay, and digital anomalies (OMIM:618494)
- ODC1: Global developmental delay-alopecia-macrocephaly-facial dysmorphism-structural brain anomalies syndrome (ORPHA:544488, frequent)
- SPOP: neurodevelopmental disorder with microcephaly and dysmorphic facies (OMIM:618828, 1/2); Nabais Sa-de Vries Syndrome, Type 2 (OMIM:618829, 2/5)
- MYO18B: Klippel-Feil anomaly-myopathy-facial dysmorphism syndrome (OMIM:616549, 2/2)
- SRCAP: Floating-Harbor syndrome (OMIM:136140, 1/1)
- TBX1: velocardiofacial syndrome (OMIM:192430); 22q11.2 deletion syndrome (ORPHA:567, very frequent)
- DLX4 (distal-less homeobox 4): orofacial cleft 15 (OMIM:616788, 1/2)
- HECW2: neurodevelopmental disorder with hypotonia, seizures, and absent language (OMIM:617268)
- KAT5: neurodevelopmental disorder with dysmorphic facies, sleep disturbance, and brain abnormalities (OMIM:619103, 1/3)
- RAD21: Trichorhinophalangeal syndrome type 2 (ORPHA:502, very frequent)
- QRICH1: Ververi-Brady syndrome 1 (OMIM:617982, 1/2)
- NHEJ1: Cernunnos-XLF deficiency (ORPHA:169079, very frequent)
- MAP2K2: cardiofaciocutaneous syndrome 1 (OMIM:115150, 1/1)
- DDX3X: intellectual disability, X-linked 102 (OMIM:300958)
- FMR1: Xq27.3q28 duplication syndrome (ORPHA:261483, very frequent)
- AP4M1: hereditary spastic paraplegia 50 (OMIM:612936); Severe intellectual disability and progressive spastic paraplegia (ORPHA:280763, frequent)
- SRD5A3: Kahrizi syndrome (OMIM:612713, 3/3)
- PIGO: Hyperphosphatasia-intellectual disability syndrome (ORPHA:247262, occasional)
- SCYL2: arthrogryposis multiplex congenita 4, neurogenic, with agenesis of the corpus callosum (OMIM:618766, 6/6)
- DGCR2: velocardiofacial syndrome (OMIM:192430)
- TBX4 (T-box transcription factor 4): 17q23.1q23.2 microdeletion syndrome (ORPHA:261279, occasional)
- EIF5A: Faundes-Banka syndrome (OMIM:619376, 4/7)
- FBXO31 (F-box protein 31): intellectual developmental disorder, autosomal recessive 45 (OMIM:615979, 2/5)
- WAC: Facial dysmorphism-developmental delay-behavioral abnormalities syndrome due to 10p11.21p12.31 microdeletion (ORPHA:284169, occasional); DeSanto-Shinawi syndrome due to WAC point mutation (OMIM:616708); Facial dysmorphism-developmental delay-behavioral abnormalities syndrome due to WAC point mutation (ORPHA:466950, occasional)
- KATNB1 (katanin regulatory subunit B1): lissencephaly 6 with microcephaly (OMIM:616212, 1/5)
- OBSL1: 3M syndrome (ORPHA:2616, very frequent)
- KCNJ5: Andersen-Tawil syndrome (ORPHA:37553, occasional)
- DOCK6: Adams-Oliver syndrome 2 (OMIM:614219)
- TBC1D24 (TBC1 domain family member 24): DOORS syndrome (OMIM:220500, 20/20); DOORS syndrome (ORPHA:79500, frequent)
- DOCK7: developmental and epileptic encephalopathy, 23 (OMIM:615859, 1/3); Early-onset epileptic encephalopathy-cortical blindness-intellectual disability-facial dysmorphism syndrome (ORPHA:411986, occasional)
- FRA10AC1 (FRA10A associated CGG repeat 1): neurodevelopmental disorder with growth retardation, dysmorphic facies, and corpus callosum abnormalities (OMIM:620113, 2/5)
- WDR83OS: neurodevelopmental disorder with variable familial hypercholanemia (OMIM:621016, 1/14)
- CAMTA1: Non-progressive cerebellar ataxia with intellectual disability (ORPHA:314647, frequent); cerebellar dysfunction with variable cognitive and behavioral abnormalities (OMIM:614756, 11/13)
- SMS: intellectual developmental disorder, X-linked, syndromic, Snyder-Robinson type (OMIM:309583, 2/2); X-linked intellectual disability, Snyder type (ORPHA:3063, occasional)
- CCDC8: 3M syndrome (ORPHA:2616, very frequent)
- TCF20: developmental delay with variable intellectual impairment and behavioral abnormalities (OMIM:618430)
- PYCR2: PYCR2-related microcephaly-progressive leukoencephalopathy (ORPHA:481152, frequent); leukodystrophy, hypomyelinating, 10 (OMIM:616420, 1/4)
- DOT1L: Nil-Deshwar neurodevelopmental syndrome (OMIM:621265, 1/9)
- CPLX1: developmental and epileptic encephalopathy, 63 (OMIM:617976, 1/3)
- MED13L: Developmental delay-facial dysmorphism syndrome due to MED13L deficiency (ORPHA:369891, frequent); cardiac anomalies - developmental delay - facial dysmorphism syndrome (OMIM:616789)
- KLHL20: neurodevelopmental disorder with early-onset seizures, facial dysmorphism, and behavioral abnormalities (OMIM:621390, 4/14)
- CNTNAP2: cortical dysplasia-focal epilepsy syndrome (OMIM:610042, 2/44)
- GINS3: Meier-Gorlin syndrome 9 (OMIM:621512, 1/1)
- STAG2: Mullegama-Klein-Martinez syndrome (OMIM:301022)
- TWIST2: focal facial dermal dysplasia type III (OMIM:227260, 17/19); Barber-Say syndrome (ORPHA:1231, very frequent); Barber-Say syndrome (OMIM:209885, 12/12)
- CIT: microcephaly 17, primary, autosomal recessive (OMIM:617090)
- ZFX: intellectual developmental disorder, X-linked, syndromic 37 (OMIM:301118, 3/18)
- STXBP1: 9q33.3q34.11 microdeletion syndrome (ORPHA:495818, very frequent)
- DHRS3: craniosynostosis-scoliosis syndrome (OMIM:621499, 2/9)
- JARID2: developmental delay with variable intellectual disability and dysmorphic facies (OMIM:620098, 4/16)
- NHS: Nance-Horan syndrome (ORPHA:627, occasional)
- FREM1: BNAR syndrome (OMIM:608980)
- TRPS1: trichorhinophalangeal syndrome type I (OMIM:190350, 3/3); trichorhinophalangeal syndrome, type III (OMIM:190351, 2/2); Trichorhinophalangeal syndrome type 1 (ORPHA:77258, very frequent); 1 more
- RAP1B: thrombocytopenia 11 with multiple congenital anomalies and dysmorphic facies (OMIM:620654, 1/5)
- CPT2: carnitine palmitoyl transferase II deficiency, neonatal form (OMIM:608836)
- HUWE1: intellectual developmental disorder, X-linked, syndromic, Turner type (OMIM:309590)
- SPEN: Radio-Tartaglia syndrome (OMIM:619312, 8/32)
- CCDC47: trichohepatoneurodevelopmental syndrome (OMIM:618268, 1/4)
- LTBP3: Acromicric dysplasia (ORPHA:969, frequent); geleophysic dysplasia 3 (OMIM:617809, 3/3)
- FOXG1: FOXG1 disorder (OMIM:613454); FOXG1 syndrome due to 14q12 microdeletion (ORPHA:261144, very frequent)
- CLCN3 (Cl-/H+ antiporter 3): neurodevelopmental disorder with hypotonia and brain abnormalities (OMIM:619512, 2/9)
- CUL4B: intellectual developmental disorder, X-linked, syndromic, Cabezas type (OMIM:300354)
- SHANK3: Phelan-McDermid syndrome (OMIM:606232, 9/13)
- MMP2: multicentric osteolysis, nodulosis, and arthropathy (OMIM:259600, 5/5)
- EFEMP2 (EGF-like fibulin extracellular matrix protein 2): cutis laxa, autosomal recessive, type 1B (OMIM:614437)
- ESS2: velocardiofacial syndrome (OMIM:192430)
- ALG3: ALG3-congenital disorder of glycosylation (OMIM:601110)
- CEP57: mosaic variegated aneuploidy syndrome 2 (OMIM:614114, 1/1)
- SMG8: Alzahrani-Kuwahara syndrome (OMIM:619268, 2/9)

Identifier: HP:0000414
Parent terms: is a Abnormal nasal tip morphology
